GO term: actin cortical patch
Species: Saccharomyces cerevisiae S288C
Database: Gene Ontology annotations
Description: An endocytic patch that consists of an actin-containing structure found at the plasma membrane in cells; formed of networks of branched actin filaments that lie just beneath the plasma membrane and assemble, move, and disassemble rapidly. An example of this is the actin cortical patch found in Saccharomyces cerevisiae.
Identifier: GO:0030479
Synonyms: actin patch
Parent terms: is a endocytic patch; part of cortical actin cytoskeleton
Child terms with annotated genes: Aim21-Tda2 complex (2)
Aspect: cellular component
Evidence codes: IBA biological aspect of ancestor; IDA direct assay; IEA electronic annotation; IPI physical interaction; TAS traceable author statement

Genes annotated directly (52):
- ABP1 (Abp1p): located in, IDA PMID:16824951; IDA PMID:3060468; IDA PMID:8163554; IEA
- ACT1 (actin): located in, IDA PMID:3967297; IDA PMID:6365930; IDA PMID:8163554
- AIM21 (Aim21p): located in, IDA PMID:28706108; IDA PMID:29467252; IEA
- AIM3 (Aim3p): located in, IDA PMID:21035341; IEA
- AIM7 (Aim7p): is active in, IBA | located in, IDA PMID:20362448
- AIP1 (Aip1p): is active in, IDA PMID:10366597 | located in, IDA PMID:10366597; IEA
- APP1 (phosphatidate phosphatase APP1): is active in, IBA | located in, IDA PMID:11489916; IEA
- ARK1 (serine/threonine protein kinase ARK1): located in, IDA PMID:10087264; IEA
- ARP2 (actin-related protein 2): is active in, IDA PMID:40990464 | located in, IEA
- ARP3 (actin-related protein 3): is active in, IBA | located in, IDA PMID:9210376; IEA
- BBC1 (Bbc1p): is active in, IDA PMID:16824951 | located in, IDA PMID:11743162; IEA
- BSP1 (Bsp1p): located in, IDA PMID:12606027; IDA PMID:38088874; IEA
- BZZ1 (Bzz1p): is active in, IBA | located in, IDA PMID:12391157; IDA PMID:16824951; IEA
- CAP1 (Cap1p): is active in, IBA | located in, IDA PMID:14769858; IDA PMID:38088874; IEA
- CAP2 (F-actin-capping protein subunit beta): located in, IDA PMID:14769858; IEA
- CHC1 (clathrin heavy chain): is active in, IBA
- CMD1 (calmodulin): located in, IDA PMID:16824951
- COF1 (cofilin): is active in, IBA | located in, IDA PMID:8163554; IDA PMID:8421056
- CRN1 (coronin): located in, IDA PMID:9822583; IEA
- EDE1 (Ede1p): located in, IDA PMID:10954428; IDA PMID:25366307
- ENT4 (Ent4p): located in, TAS PMID:10652251
- FKS1 (1,3-beta-D-glucan synthase): located in, IDA PMID:11856368
- GTS1 (Gts1p): located in, IDA PMID:17449140
- INP52 (phosphatidylinositol-3-/phosphoinositide 5-phosphatase INP52): located in, IDA PMID:11094088; IDA PMID:15798181; IPI with ABP1 PMID:15798181; IEA
- INP53 (phosphatidylinositol-3-/phosphoinositide 5-phosphatase INP53): located in, IDA PMID:11094088
- LAS17 (actin-binding protein LAS17): located in, IDA PMID:10512884; IDA PMID:16824951; IDA PMID:9024694; IEA
- LDB17 (Ldb17p): is active in, IBA | located in, IDA PMID:19506040
- LSB1 (Lsb1p): located in, IDA PMID:23577202; IEA
- LSB3 (Lsb3p): is active in, IBA
- LSB5 (Lsb5p): is active in, IBA | located in, IDA PMID:15651983
- MYO3 (myosin 3): is active in, IBA | located in, TAS PMID:10652251; IEA
- MYO5 (myosin 5): is active in, IBA | located in, IDA PMID:16824951; IDA PMID:20647997; IEA
- PAL1 (Pal1p): located in, IDA PMID:30679249
- PAL2 (Pal2p): located in, IDA PMID:30679249
- PAN1 (actin cytoskeleton-regulatory complex protein PAN1): located in, IDA PMID:14622601; IDA PMID:16824951; IEA
- PIN3 (Pin3p): located in, IDA PMID:23577202; IEA
- PRK1 (serine/threonine protein kinase PRK1): located in, IDA PMID:10087264; IDA PMID:9885245; IEA
- RGD1 (GTPase-activating protein RGD1): located in, IDA PMID:10931290
- RVS161 (amphiphysin-like protein RVS161): is active in, IBA | located in, IDA PMID:16239147; IDA PMID:20610658
- RVS167 (amphiphysin): is active in, IBA | located in, IDA PMID:10393809; IDA PMID:16239147; IDA PMID:16824951; IDA PMID:20610658; 1 more
- SAC6 (fimbrin): is active in, IBA | located in, IDA PMID:3060468; IEA
- SCD5 (Scd5p): located in, IDA PMID:12181333
- SCP1 (Scp1p): located in, IDA PMID:12857851; IEA
- SLA1 (cytoskeletal protein-binding protein SLA1): is active in, IBA | located in, IDA PMID:10198057; IDA PMID:16824951; IEA
- SLA2 (Sla2p): is active in, IBA | located in, IDA PMID:10397764; IEA
- SRV2 (adenylate cyclase-binding protein): located in, IDA PMID:8552082; IEA
- SWF1 (palmitoyltransferase SWF1): located in, IDA PMID:18701706
- TDA2 (Tda2p): located in, IDA PMID:28706108; IDA PMID:29467252
- VPS1 (dynamin-like GTPase VPS1): located in, IDA PMID:20841380
- VRP1 (Vrp1p): located in, IDA PMID:16824951; IDA PMID:9412475
- YPP1 (Ypp1p): located in, IDA PMID:17576801
- YSC84 (Ysc84p): is active in, IBA | located in, IDA PMID:12388763; IEA

Genes annotated directly: located in, IEA (7):
- INP51 (phosphoinositide 5-phosphatase INP51)
- END3 (End3p)
- ARC35 (Arc35p)
- ARC19 (Arc19p)
- RSP5 (NEDD4 family E3 ubiquitin-protein ligase)
- ARC15 (Arc15p)
- ARC40 (Arc40p)

Complexes and other annotated entities (3):
- AIM21-TDA2 actin assembly regulator complex: located in, IDA PMID:29467252
- Myosin class I complex, MYO5 variant: located in, IDA PMID:16824951
- RVS161 (amphiphysin-like protein RVS161): is active in, IBA | located in, IDA PMID:16239147; IDA PMID:20610658
